17210693-Table2
Homo sapiens, Enrichr library GeneSigDB

Study: PMID:17210693
Set type: gene signatures transcribed from tables of published papers
Resource: https://pubmed.ncbi.nlm.nih.gov/22110038/

Genes (40):
- CTF1 (cardiotrophin 1)
- CELA3A (chymotrypsin like elastase 3A)
- HBA1 (hemoglobin subunit alpha 1)
- NUDT3 (nudix hydrolase 3)
- PRSS3 (serine protease 3)
- AE000660.6
- CELA3B (chymotrypsin like elastase 3B)
- CPSF6 (cleavage and polyadenylation specific factor 6)
- GPIHBP1 (glycosylphosphatidylinositol anchored high density lipoprotein binding protein 1)
- SOX9 (SRY-box transcription factor 9)
- COL1A2 (collagen type I alpha 2 chain)
- CAPRIN1 (cell cycle associated protein 1)
- LAMP5 (lysosome associated membrane protein 5)
- SEMA4C (semaphorin 4C)
- CELA2B (chymotrypsin like elastase 2B)
- U66061.38
- ENPP1 (ectonucleotide pyrophosphatase/phosphodiesterase 1)
- RPS11 (ribosomal protein S11)
- COL3A1 (collagen type III alpha 1 chain)
- GUSBP1 (GUSB pseudogene 1)
- HDAC3 (histone deacetylase 3)
- LGALS1 (galectin 1)
- PARP6 (poly(ADP-ribose) polymerase family member 6)
- POSTN (periostin)
- NPAS2 (neuronal PAS domain protein 2)
- ARFGEF2 (ARF guanine nucleotide exchange factor 2)
- APOE (apolipoprotein E)
- CPB1 (carboxypeptidase B1)
- COL1A1 (collagen type I alpha 1 chain)
- INS (insulin)
- AL049776.2
- FUT6 (fucosyltransferase 6)
- H19 (H19 imprinted maternally expressed transcript)
- RHOB (ras homolog family member B)
- HBE1 (hemoglobin subunit epsilon 1)
- KIAA1217 (KIAA1217)
- RET (ret proto-oncogene)
- LRRC28 (leucine rich repeat containing 28)
- CTRB2 (chymotrypsinogen B2)
- AC018904.1
